# vagus nerve compression

Organism: Mus musculus
Source: Mouse Genome Informatics, Mammalian Phenotype annotations of single-gene genotypes

a flattened or pressed appearance of the vagus nerve as if by applied pressure

Genes whose perturbation gives this phenotype (1):
- D930028M14Rik (RIKEN cDNA D930028M14 gene): D930028M14Rik<tm1a(EUCOMM)Wtsi>/D930028M14Rik<tm1a(EUCOMM)Wtsi>

Identifier: MP:0013831
Synonyms: CN-X compression; compressed CN-X; vagal nerve compression
Parent terms: is a abnormal vagus nerve morphology
